# calcineurin-NFAT signaling cascade

Organism: Homo sapiens
Source: Harmonizome dataset GO Biological Process Annotations 2023
Set type: biological process
Association: gene-biological process associations from curated gene annotations
Measurement: association by literature curation

Any intracellular signal transduction in which the signal is passed on within the by activation of a member of the NFAT protein family as a consequence of NFAT dephosphorylation by Ca(2+)-activated calcineurin. The cascade begins with calcium-dependent activation of the phosphatase calcineurin. Calcineurin dephosphorylates multiple phosphoserine residues on NFAT, resulting in the translocation of NFAT to the nucleus. The cascade ends with regulation of transcription by NFAT. The calcineurin-NFAT cascade lies downstream of many cell surface receptors, including G-protein coupled receptors (GPCRs) and receptor tyrosine kinases (RTKs) that signal to mobilize calcium ions (Ca2+). (Gene Ontology, GO_0033173)

Genes (11):
ADGRB2 PPP3CC PPP3CB PPP3CA NFATC1 NFATC2 NFATC4 NFATC3 PPP3R1 LACRT NFAT5

Link: http://amigo.geneontology.org/amigo/term/GO_0033173
